# Periodic paralysis with later-onset distal motor neuropathy

Organism: Homo sapiens
Source: Orphanet rare diseases and associated genes

Periodic paralysis with later-onset distal motor neuropathy is a rare, genetic, neuromuscular disease characterized by acute episodic muscle weakness in upper and lower extremities (which responds to acetazolamide treatment) associated with later-onset, chronic, slowly progressive, distal, axonal neuropathy.

Associated genes (2):
- MT-ATP6 (mitochondrially encoded ATP synthase 6): disease-causing germline mutation(s), PMID:24153443
- MT-ATP8 (mitochondrially encoded ATP synthase 8): disease-causing germline mutation(s), PMID:24153443

Identifier: ORPHA:397750
Parent terms: is a Mitochondrial oxidative phosphorylation disorder due to a point mutation of mitochondrial DNA; is a Neurometabolic disease; is a Genetic periodic paralysis; is a Periodic paralysis
